Transcription factor: MEIS2 (Meis homeobox 2)
Species: Homo sapiens
Database: ChEA3 tissue library, heart
Content: genes co-expressed with the factor in samples of this tissue

Co-expressed genes (300):
PTPRD, KIF26B, KIAA0319, SORCS1, SORCS3, PNMA8A, CNTN5, HCN4, TRIM24, EPHB3, COL11A2, ATP1A1, XPO4, MMP15, FGF13, MIR1915HG, TNNI1, GJA3, COL4A5, LRRN4, MAGEF1, CACHD1, ADGRB2, ARHGAP42, LTBP1,
MAGED2, SEMA6D, PFKP, DNAJC6, LBH, ASTN1, ERBB2, KCNQ5, EMILIN2, ERC2, MAN1C1, VWDE, BMP7, KLHL14, CPS1, DACT1, INTS6L, RBFOX2, SMARCA1, SH3GL3, BMP5, PSAPL1, FBN2, IGSF3, SPSB4,
CACNA1D, GGA2, NKX2-6, GRIA4, ICAM4, PAQR6, KCNH7, BTAF1, TSPYL3, SREBF2, RIMS3, UNC5CL, TRPC3, IRX4, ATP1B2, RTN4RL1, CYFIP2, FIGN, GATA5, ALPK2, SDK2, PCDHA10, TAFA4, ANKRD16, COL22A1,
CGNL1, BMP2, DENND5B, PDK1, RXRG, SMTNL2, RCSD1, HMGCLL1, ZNRF3, ZMYM3, OTOGL, STX16-NPEPL1, VCAM1, PCDHAC1, SMAD9, SLC30A3, TP53BP2, DNMT3A, SMAD6, ENTREP1, TSPAN2, SEMA3A, PDK3, STK26, TMEM163,
DHRS13, CREM, ATXN7L3B, CCDC60, PCDHA2, LRATD2, PRRT4, CTTNBP2, ARK2C, PPFIA4, PCDHAC2, OBSL1, EFNB3, TANC2, TNFRSF19, NISCH, WDR86, PBX1, SHROOM2, EGFEM1P, ZNRF2, GATA4, AMHR2, PRICKLE1, USP22,
ACP6, TLE6, LRFN1, DZIP1L, ZBTB5, PPFIA2, COL18A1, NFRKB, KCNIP4, UNCX, BNIP3, ZSCAN1, FAM171A2, PTH1R, PHF6, MAP2K4, BEX4, ANGPT1, ODAM, PRMT6, IRX2, CNNM1, SETDB1, C1QTNF4, RSPH14,
CELSR1, PJA1, PCDHA11, SLIT1, NAP1L3, TGIF2, HK2, HDAC6, RHOBTB3, SRCIN1, CHN1, IRX1, POGK, IFT140, NTF4, TBX10, CTPS2, PCDHGB6, SSBP2, CACNA1G, PALM2AKAP2, SDK1, SOX12, HPSE2, DCAF7,
EXTL3, KDM6A, WDR6, ACP3, CBFA2T2, PDGFD, DOK4, WNT11, TRIM27, NKX2-5, TBX2, MAT1A, PRDM16, PCDHB2, UNC79, BEX2, WDR27, SIPA1L2, PLEKHA7, GDF2, DKKL1, ATP6V1G2, BAMBI, IGF2BP2, NRXN1,
ZFP36L1, CEP57, SMO, PLD3, ZNF74, MYCN, NT5C3B, PRKCH, CYP2C8, MAPKBP1, CDH3, MATCAP1, NEURL2, MATCAP2, ANKRD63, COL2A1, AKAP8L, RASSF5, RGS12, GSTA4, SFXN1, ADAMTS19, TTC28, NINL, ADGRG7,
CACNG6, MYEF2, HEPH, FBXO46, OFD1, CHD4, NYNRIN, CCDC8, PLEKHH1, SCMH1, RRP7BP, FAM201B, ILDR2, PCDHB8, ACVR1B, QPRT, EFL1, PCDHB10, RIMBP2, ZNF436, FZD3, ZNF516, SUGP2, USH1G, USP11,
MDK, NONO, HDIP1, SC5D, LRRN3, PLAGL2, ZSWIM5, SHD, RBBP4, SPATA25, IRF2BPL, ID4, AHCYL2, HSDL1, NTN3, RADIL, IRX2-DT, FBH1, FOXRED2, CASP9, ST3GAL2, TENM4, KLHL4, UNC5C, OGDHL,
DLG3, NSD3, PCDHA8, FOXO6, DGKI, FANCE, WFIKKN1, HAND2, WNT2, NAA40, TMEM178A, ZBBX, NPFFR2, FRMD4B, FXYD6, HOOK1, EHMT2, IPO9, HUNK, MEX3A, TP53BP1, KNDC1, CFAP221, TPI1, GOLGA8A
